# decreased homologous chromosome pairing at cis-acting homologous chromosome pairing region on chromosome 2

Organism: Schizosaccharomyces pombe
Source: PomBase single-locus phenotype annotations

A cellular process phenotype in which homologous chromosome pairing during meiosis (synapsis) is decreased (i.e. occurs to a lower extent) at a cis-acting homologous chromosome pairing region on chromosome 2.

Genes whose perturbation gives this phenotype (6):
- ctf1 (cleavage and polyadenylation specificity factor complex subunit Ctf1): ctf1delta (deletion, microscopy) PMID:31811152
- pab2 (poly(A)-binding protein Pab2): pab2delta (deletion, microscopy) PMID:31811152
- pcf11 (cleavage and polyadenylation specificity factor): pcf11-degron (disruption, Knockdown, microscopy) PMID:31811152
- rhn1 (RNA polymerase II transcription termination factor): rhn1delta (deletion, microscopy) PMID:31811152
- rna15 (RNA-binding protein): rna15-degron (disruption, Knockdown, microscopy) PMID:31811152
- seb1 (poly(A)site selection protein Seb1): seb1-E38 (partial_amino_acid_deletion, Knockdown, microscopy) PMID:31811152

Identifier: FYPO:0007350
Synonyms: decreased homologous chromosome pairing at meiosis at cis-acting homologous chromosome pairing region on chromosome 2; decreased synapsis at cis-acting homologous chromosome pairing region on chromosome 2; reduced homologous chromosome pairing at cis-acting homologous chromosome pairing region on chromosome 2
Parent terms: is a decreased homologous chromosome pairing at cis-acting homologous chromosome pairing region
